Disease: exocrine pancreatic insufficiency
Species: Saccharomyces cerevisiae S288C
Database: Alliance of Genome Resources disease annotations
Description: A pancreas disease that is characterized by the inability of the exocrine pancreas to produce and secrete an adequate amount of digestive enzymes into the small intestine.
Identifier: DOID:13316
Synonyms: EPI; exocrine pancreatic insufficiencies; pancreatic insufficiencies; pancreatic insufficiency
Parent terms: is a pancreas disease
Child terms with annotated genes: Shwachman-Diamond syndrome (3); Johanson-Blizzard syndrome (2)
Evidence codes: IEA electronic annotation

Associated genes (2):
- COX5A (cytochrome c oxidase subunit Va): implicated via orthology, IEA based on COX4I2 (Hsa)
- COX5B (cytochrome c oxidase subunit Vb): implicated via orthology, IEA based on COX4I2 (Hsa)

Further genes annotated to more specific terms (5):
- UBR2 (putative ubiquitin-protein ligase UBR2)
- RIA1 (GTPase RIA1)
- TIF6 (translation initiation factor 6)
- SDO1 (guanine nucleotide exchange factor SDO1)
- UBR1 (E3 ubiquitin-protein ligase UBR1)
